Organism: Mus musculus
Source: Mouse Genome Informatics, Mammalian Phenotype annotations of single-gene genotypes

Genes whose perturbation gives this phenotype (3):
- Lhfpl2 (lipoma HMGIC fusion partner-like 2): Lhfpl2<vgim>/Lhfpl2<vgim> PMID:26964900
- Lhcgr (luteinizing hormone/choriogonadotropin receptor): Lhcgr<tm1Zmlei>/Lhcgr<tm1Zmlei> PMID:11145749
- Dh (dominant hemimelia): Dh/Dh

Phenotype: abnormal vagina development
abnormal morphogenesis of the female reproductive canal located between the uterus and the vulva
Identifier: MP:0003531
Synonyms: abnormal vaginal development
Parent terms: is a abnormal vagina morphology; is a abnormal reproductive system development
